Hepatitis C virus subtype 3g full_polyprotein 1..3022
Homo sapiens, Enrichr library Virus-Host PPI P-HIPSTer 2020

Set type: human proteins that interact, or are predicted to interact, with a virus or viral protein
Resource: http://phipster.org/

Genes (71):
- CHRNB2 (cholinergic receptor nicotinic beta 2 subunit)
- EGFR (epidermal growth factor receptor)
- CHRNB3 (cholinergic receptor nicotinic beta 3 subunit)
- SFN (stratifin)
- UBD (ubiquitin like modifier D)
- SKP1 (S-phase kinase associated protein 1)
- YWHAQ (tyrosine 3-monooxygenase/tryptophan 5-monooxygenase activation protein theta)
- NPM1 (nucleophosmin 1)
- SRC (SRC proto-oncogene, non-receptor tyrosine kinase)
- SRPK2 (SRSF protein kinase 2)
- HSPA8 (heat shock protein family A (Hsp70) member 8)
- CTLA4 (cytotoxic T-lymphocyte associated protein 4)
- GRB2 (growth factor receptor bound protein 2)
- ELAVL1 (ELAV like RNA binding protein 1)
- DDX3X (DEAD-box helicase 3 X-linked)
- YWHAZ (tyrosine 3-monooxygenase/tryptophan 5-monooxygenase activation protein zeta)
- YWHAG (tyrosine 3-monooxygenase/tryptophan 5-monooxygenase activation protein gamma)
- YWHAB (tyrosine 3-monooxygenase/tryptophan 5-monooxygenase activation protein beta)
- TP53 (tumor protein p53)
- STAT1 (signal transducer and activator of transcription 1)
- BAG3 (BAG cochaperone 3)
- FN1 (fibronectin 1)
- EP300 (EP300 lysine acetyltransferase)
- CHRNA9 (cholinergic receptor nicotinic alpha 9 subunit)
- B2M (beta-2-microglobulin)
- ITGA4 (integrin subunit alpha 4)
- SPTBN1 (spectrin beta, non-erythrocytic 1)
- TARS1 (threonyl-tRNA synthetase 1)
- CDK2 (cyclin dependent kinase 2)
- STAT3 (signal transducer and activator of transcription 3)
- SUMO2 (small ubiquitin like modifier 2)
- IGSF9 (immunoglobulin superfamily member 9)
- VCP (valosin containing protein)
- EZR (ezrin)
- TERF2 (telomeric repeat binding factor 2)
- CSNK2A1 (casein kinase 2 alpha 1)
- BCAR1 (BCAR1 scaffold protein, Cas family member)
- YWHAH (tyrosine 3-monooxygenase/tryptophan 5-monooxygenase activation protein eta)
- GABRB3 (gamma-aminobutyric acid type A receptor subunit beta3)
- RBL2 (RB transcriptional corepressor like 2)
- YWHAE (tyrosine 3-monooxygenase/tryptophan 5-monooxygenase activation protein epsilon)
- CHRNB4 (cholinergic receptor nicotinic beta 4 subunit)
- PHKG2 (phosphorylase kinase catalytic subunit gamma 2)
- ALB (albumin)
- ESR1 (estrogen receptor 1)
- UBC (ubiquitin C)
- GABRB2 (gamma-aminobutyric acid type A receptor subunit beta2)
- VCAM1 (vascular cell adhesion molecule 1)
- CHRNA1 (cholinergic receptor nicotinic alpha 1 subunit)
- RB1 (RB transcriptional corepressor 1)
- CUL3 (cullin 3)
- BRCA1 (BRCA1 DNA repair associated)
- HTR3A (5-hydroxytryptamine receptor 3A)
- GABRB1 (gamma-aminobutyric acid type A receptor subunit beta1)
- HSPA5 (heat shock protein family A (Hsp70) member 5)
- APP (amyloid beta precursor protein)
- HSP90AA1 (heat shock protein 90 alpha family class A member 1)
- PAICS (phosphoribosylaminoimidazole carboxylase and phosphoribosylaminoimidazolesuccinocarboxamide synthase)
- CHRNA3 (cholinergic receptor nicotinic alpha 3 subunit)
- CTNNB1 (catenin beta 1)
- RBL1 (RB transcriptional corepressor like 1)
- TRGV3 (T cell receptor gamma variable 3)
- TERF1 (telomeric repeat binding factor 1)
- GSK3B (glycogen synthase kinase 3 beta)
- CHRNA10 (cholinergic receptor nicotinic alpha 10 subunit)
- CUL1 (cullin 1)
- RAD23B (RAD23 nucleotide excision repair protein B)
- H4C1 (H4 clustered histone 1)
- SPTAN1 (spectrin alpha, non-erythrocytic 1)
- DHX9 (DExH-box helicase 9)
- ATM (ATM serine/threonine kinase)
